# fast-twitch skeletal muscle fiber contraction

Organism: Canis lupus familiaris
Source: Gene Ontology annotations
Aspect: biological process
Evidence codes: IBA biological aspect of ancestor; IEA electronic annotation

A process in which force is generated within fast-twitch skeletal muscle tissue, resulting in a change in muscle geometry. Force generation involves a chemo-mechanical energy conversion step that is carried out by the actin/myosin complex activity, which generates force through ATP hydrolysis. The fast-twitch skeletal muscle is characterized by fast time parameters, high force development and fatiguability.

Genes annotated directly (1):
- SYNM (synemin): involved in, IBA; IEA

Identifier: GO:0031443
Synonyms: fast-twitch skeletal fiber contraction; fast-twitch skeletal fibre contraction; fast-twitch skeletal muscle fibre contraction; fast-twitch skeletal myofiber contraction; fast-twitch skeletal myofibre contraction
Parent terms: is a twitch skeletal muscle contraction
